# Becker muscular dystrophy

Organism: Mus musculus
Source: Rat Genome Database disease ontology annotations
Evidence codes: IAGP association of genotype and phenotype; ISO sequence orthology

A muscular dystrophy that involves slowly worsening muscle weakness of the legs and pelvis, and has material basis in X-linked recessive inheritance of mutation in the dystrophin gene on chromosome Xp21.

Genes annotated directly (1):
- Dmd (dystrophin, muscular dystrophy): IAGP from MouseDO; ISO from OMIM; ISO from ClinVar PMID:10094565; 1 more

Identifier: DOID:9883
Synonyms: Becker's muscular dystrophy; benign congenital myopathy; benign pseudohypertrophic muscular dystrophy; BMD; muscular dystrophy, Becker type; pseudohypertrophic progressive muscular dystrophy, Becker type
Parent terms: is a muscular dystrophy
